Transcription factor: Runx2 (runt related transcription factor 2)
Species: Mus musculus
Database: DoRothEA
Confidence scale: A (highest, curated) to E (lowest, predicted from motifs or co-expression)

Confidence C, negative mode of regulation (1):
- Esr1 (estrogen receptor 1 (alpha))

Confidence C, positive mode of regulation (64):
Aff3, Alcam, Ampd3, Ankrd44, App, Atp8b4, Cacna1c, Cblb, Cdh11, Chn2, Col14a1, Csgalnact1, Cuedc1, Dock10, Dock2, Dpyd, Etl4, Ets1, Farp1, Fat1, Gli3, Gramd2b, Gulp1, Hmcn1, Ibsp,
Itgbl1, Itpr1, Lgals3, Lrig1, Mapkap1, Met, Mical2, Mid1, Mmp13, Mrps27, Myof, Nabp1, Nedd4l, Nrg1, Osbpl3, Pacsin2, Pappa, Pbx1, Pip4k2a, Plcb1, Pparg, Psd3, Ptk2, Ptprm, Rbms3,
Rftn1, Runx1, Sema5a, Svil, Tbxas1, Tcf4, Tenm2, Tiam2, Tle4, Tns1, Tprg1, Tspan5, Wipf1, Wnt5b
